Cell type: Mesenchymal stem cell, Annulus fibrosus
Species: Mus musculus
Database: CellMarker 2.0
Cell Ontology: CL:0000134
Papers: Decoding the annulus fibrosus cell atlas by scRNA-seq to develop an inducible composite hydrogel: A novel strategy for disc reconstruction. Bioactive materials 2022 (PMID 35386822)
Tissue: Annulus fibrosus
Condition: normal

Marker genes (1):
- Lepr (leptin receptor): experiment (PMID 35386822)
